Organism: Homo sapiens
Source: DSigDB
Evidence: approved drug, PubChem bioassay activity

Targets (1):
- VKORC1 (vitamin K epoxide reductase complex subunit 1)

Compound: phenindione
